abnormal vestibular hair cell stereociliary bundle morphology
Mus musculus, Mouse Genome Informatics, Mammalian Phenotype annotations of single-gene genotypes

any structural anomaly or disruption of the typical staircase-like arrangement of the mechanosensitive hair bundles which are composed of thick long microvilli (stereocilia) and are located at the apical end of vestibular hair cells of the utricle and saccule

Identifier: MP:0004515
Synonyms: abnormal vestibular hair cell stereocilia; abnormal vestibular hair cell stereociliary bundles
Parent terms: is a abnormal vestibular hair cell morphology
Child terms with annotated genes: fused vestibular hair cell stereocilia (4); decreased vestibular hair cell stereocilia number (7); absent vestibular hair cell stereocilia (3); thin vestibular hair cell stereocilia (2); short vestibular hair cell stereocilia (1); abnormal vestibular hair bundle inter-stereocilial links (1)

Genes whose perturbation gives this phenotype (14):
- Cdh23 (cadherin related 23 (otocadherin)): Cdh23<v-Alb>/Cdh23<v-Alb> PMID:11138008; Cdh23<v-2J>/Cdh23<v-2J> PMID:11138008
- Cib2 (calcium and integrin binding family member 2): Cib2<em1Xuzg>/Cib2<em1Xuzg> PMID:37001993
- Espn (espin): Espn<tm1Pgg>/Espn<tm1Pgg> PMID:26926603
- Fgf10 (fibroblast growth factor 10): Fgf10<tm1Wss>/Fgf10<tm1Wss> PMID:12761848
- Grxcr1 (glutaredoxin, cysteine rich 1): Grxcr1<pi-tde>/Grxcr1<pi-tde> PMID:12405956
- Itga8 (integrin alpha 8): Itga8<tm1Lfr>/Itga8<tm1Lfr> PMID:10742111
- Myo3b (myosin IIIB): Myo3b<tm1Pgg>/Myo3b<tm1Pgg> PMID:26926603
- Myo6 (myosin VI): Myo6<chl>/Myo6<chl> PMID:23485424; Myo6<rsv>/Myo6<rsv> PMID:20224170; Myo6<ksv>/Myo6<ksv> PMID:28832620; 1 more
- Myo7a (myosin VIIA): Myo7a<Hdb>/Myo7a<+> PMID:15389316; Myo7a<sh1-8J>/Myo7a<sh1-8J> PMID:22381527; Myo7a<ewaso>/Myo7a<ewaso> PMID:23251483; 1 more
- Pou4f3 (POU domain, class 4, transcription factor 3): Pou4f3<tm1.1(HBEGF)Jsto>/Pou4f3<+> PMID:23100430
- Ptprq (protein tyrosine phosphatase receptor type Q): Ptprq<tm1Bow>/Ptprq<tm1Bow> PMID:14534255; Ptprq<tm2Bow>/Ptprq<tm2Bow> PMID:14534255
- Stk32a (serine/threonine kinase 32A): Stk32a<em1Mdea>/Stk32a<em1Mdea> PMID:37144879
- Ush1g (USH1 protein network component sans): Ush1g<js>/Ush1g<js> PMID:1442008; Ush1g<tm1.2Ugds>/Ush1g<tm1.2Ugds> PMID:21436032
- Whrn (whirlin): Whrn<tm1b(EUCOMM)Wtsi>/Whrn<tm1b(EUCOMM)Wtsi> PMID:27117407

Further genes annotated to more specific terms (8):
Atf2, Bmp4, Cib3, Kcnq1, Mir96, Otog, Srrm4, Wfs1
